Anti-reticulin antibody positivity
Homo sapiens, Human Phenotype Ontology gene annotations

The presence of autoantibodies (immunoglobulins) in the serum that react against reticulin.

Identifier: HP:4000030
Parent terms: is a Autoimmune antibody positivity

Genes with this phenotype in their diseases (1):
- AIRE (autoimmune regulator): autoimmune polyendocrine syndrome type 1 (OMIM:240300, 1/13)
